Factor: CNOT3 (CCR4-NOT transcription complex subunit 3) (part 7 of 8)
Species: Homo sapiens
Database: GTRD 20.06
Method: at least one ChIP-seq meta-cluster of the factor in the promoter, -1000 to +100 bp from the transcription start site

Bound genes, continued:
PON1, PON2, PON3, POP1, POP4, POP5, POP7, POPDC1, POPDC1-AS1, POPDC3, POR, PORCN, PORCN-DT, POT1, POTEA, POTEC, POTEE, POTEH, POU2AF1, POU2AF3, POU2F1, POU2F2, POU2F3, POU3F1, POU3F2,
POU3F3, POU3F4, POU4F1, POU4F3, POU5F1, POU6F1, PPA1, PPA2, PPAN, PPAN-P2RY11, PPARA, PPARD, PPARG, PPARGC1B, PPAT, PPATP1, PPCDC, PPCS, PPDPF, PPEF1, PPFIA1, PPFIA2, PPFIA3, PPFIA4, PPFIBP1,
PPFIBP2, PPHLN1, PPIA, PPIB, PPID, PPIE, PPIEL, PPIF, PPIG, PPIH, PPIL2, PPIL3, PPIL4, PPIL6, PPL, PPM1A, PPM1B, PPM1D, PPM1E, PPM1F, PPM1G, PPM1H, PPM1J, PPM1K, PPM1K-DT,
PPM1L, PPM1M, PPM1N, PPME1, PPOX, PPP1CA, PPP1CB, PPP1CC, PPP1R11, PPP1R12A, PPP1R12A-AS1, PPP1R12B, PPP1R12C, PPP1R13B, PPP1R13B-DT, PPP1R13L, PPP1R14A, PPP1R14B, PPP1R14B-AS1, PPP1R14C, PPP1R15A, PPP1R15B, PPP1R16A, PPP1R16B, PPP1R18,
PPP1R1A, PPP1R1B, PPP1R1C, PPP1R2, PPP1R21, PPP1R26, PPP1R26-AS1, PPP1R26P1, PPP1R27, PPP1R2B, PPP1R2C, PPP1R35, PPP1R35-AS1, PPP1R36, PPP1R37, PPP1R3B, PPP1R3C, PPP1R3D, PPP1R3E, PPP1R3F, PPP1R3G, PPP1R42, PPP1R7, PPP1R8, PPP1R9A,
PPP1R9B, PPP2CA, PPP2CB, PPP2R1A, PPP2R1B, PPP2R2A, PPP2R2B, PPP2R2C, PPP2R2D, PPP2R3A, PPP2R3B, PPP2R3C, PPP2R5B, PPP2R5C, PPP2R5CP, PPP2R5D, PPP3CA, PPP3CA-DT, PPP3CB, PPP3CB-AS1, PPP3CC, PPP3R1, PPP3R2, PPP4C, PPP4R1,
PPP4R2, PPP4R2P3, PPP4R2P4, PPP4R2P5, PPP4R3A, PPP4R3B, PPP4R3B-DT, PPP4R4, PPP5C, PPP5D1P, PPP6C, PPP6R1, PPP6R2, PPP6R3, PPRC1, PPT1, PPT2, PPT2-EGFL8, PPTC7, PPWD1, PPY, PQBP1, PRADC1, PRAF2, PRAG1,
PRAME, PRAME-AS, PRANCR, PRAP1, PRB2, PRC1, PRCC, PRCD, PRCP, PRDM1, PRDM10, PRDM10-DT, PRDM11, PRDM12, PRDM14, PRDM15, PRDM16, PRDM16-DT, PRDM2, PRDM4, PRDM5, PRDM6, PRDM6-AS1, PRDM8, PRDM8-AS1,
PRDM9, PRDX1, PRDX2, PRDX3, PRDX4, PRDX5, PRDX6, PREB, PRELID1, PRELID1P1, PRELID2, PRELID3A, PRELID3B, PREP, PREPL, PREX1, PREX2, PRICKLE1, PRICKLE2, PRICKLE2-DT, PRICKLE3, PRICKLE4, PRIM1, PRIMA1, PRIMPOL,
PRKAA1, PRKAA2, PRKAB1, PRKAB1-AS1, PRKAB2, PRKACA, PRKACB, PRKACG, PRKAG1, PRKAG2, PRKAG3, PRKAR1A, PRKAR1B, PRKAR1B-AS1, PRKAR1B-AS2, PRKAR2A, PRKAR2A-AS1, PRKAR2B, PRKCA, PRKCB, PRKCD, PRKCE, PRKCG, PRKCH, PRKCQ,
PRKCQ-AS1, PRKCSH, PRKCZ, PRKCZ-AS1, PRKCZ-DT, PRKD1, PRKD2, PRKD3, PRKD3-DT, PRKDC, PRKG1, PRKG1-AS1, PRKG2, PRKN, PRKRA, PRKRIP1, PRKX, PRLH, PRLHR, PRM1, PRM2, PRMT1, PRMT2, PRMT2IP, PRMT3,
PRMT5, PRMT5-DT, PRMT6, PRMT7, PRMT8, PRMT9, PRND, PRNP, PROC, PROCA1, PROCR, PRODH2, PRODHLP, PROK2, PROKR1, PROM1, PRORP, PRORSD1P, PROS1, PROSER1, PROSER2, PROSER2-AS1, PROSER3, PROX1, PROX1-AS1,
PROZ, PRP4K, PRPF18, PRPF3, PRPF31, PRPF38B, PRPF39, PRPF39-DT, PRPF4, PRPF40A, PRPF40B, PRPF6, PRPF8, PRPH, PRPS2, PRPSAP1, PRPSAP2, PRR11, PRR12, PRR13, PRR14, PRR14L, PRR15, PRR16, PRR18,
PRR19, PRR22, PRR23A, PRR23C, PRR23E, PRR29, PRR29-AS1, PRR3, PRR35, PRR36, PRR5, PRR5-ARHGAP8, PRR5L, PRR7, PRRC1, PRRC2A, PRRC2B, PRRG1, PRRG3, PRRG4, PRRT1, PRRT1B, PRRT2, PRRT3, PRRT3-AS1,
PRRT4, PRRX2, PRRX2-AS1, PRSS12, PRSS16, PRSS21, PRSS22, PRSS23, PRSS27, PRSS29P, PRSS3, PRSS30P, PRSS35, PRSS36, PRSS41, PRSS42P, PRSS47P, PRSS51, PRSS56, PRSS57, PRSS8, PRTFDC1, PRTG, PRUNE1, PRUNE2,
PRXL2A, PRXL2B, PRXL2C, PSAP, PSAPL1, PSAT1, PSAT1P3, PSCA, PSD, PSD2, PSD2-AS1, PSD3, PSD4, PSEN1, PSEN2, PSENEN, PSIP1, PSKH1, PSKH2, PSMA1, PSMA2, PSMA3, PSMA3-AS1, PSMA4, PSMA5,
PSMA6, PSMA7, PSMA8, PSMB1, PSMB10, PSMB3, PSMB4, PSMB5, PSMB7, PSMB8, PSMB8-AS1, PSMB9, PSMC2, PSMC3, PSMC3IP, PSMC4, PSMC5, PSMC6, PSMD1, PSMD11, PSMD12, PSMD13, PSMD14, PSMD14-DT, PSMD2,
PSMD3, PSMD4, PSMD5, PSMD6, PSMD7, PSMD7-DT, PSMD8, PSMD8P1, PSMD9, PSME1, PSME2, PSME3, PSME3IP1, PSME4, PSMF1, PSMG1, PSMG2, PSMG3, PSMG3-AS1, PSMG4, PSORS1C1, PSPC1, PSPH, PSRC1, PSTK,
PSTPIP1, PSTPIP2, PTAR1, PTBP1, PTBP2, PTBP3, PTCD1, PTCD2, PTCD3, PTCH1, PTCH2, PTCHD1, PTCHD4, PTDSS1, PTDSS2, PTEN, PTENP1, PTENP1-AS, PTER, PTF1A, PTGDR, PTGDS, PTGER1, PTGER2, PTGER3,
PTGER4, PTGES, PTGES2, PTGES2-DT, PTGES3, PTGES3L, PTGES3L-AARSD1, PTGES3P4, PTGFR, PTGFRN, PTGIS, PTGR1, PTGR2, PTGR3, PTGS1, PTGS2, PTH1R, PTH2, PTH2R, PTHLH, PTK2, PTK2B, PTK6, PTK7, PTMA,
PTMAP5, PTMS, PTOV1, PTOV1-AS1, PTOV1P1, PTP4A1, PTP4A2, PTP4A3, PTPA, PTPDC1, PTPMT1, PTPN1, PTPN11, PTPN12, PTPN13, PTPN14, PTPN18, PTPN2, PTPN20, PTPN21, PTPN23, PTPN23-DT, PTPN3, PTPN4, PTPN5,
PTPN6, PTPN7, PTPN9, PTPRA, PTPRB, PTPRCAP, PTPRD, PTPRD-AS1, PTPRD-DT, PTPRE, PTPRF, PTPRG, PTPRG-AS1, PTPRH, PTPRJ, PTPRK, PTPRM, PTPRN, PTPRN2, PTPRO, PTPRR, PTPRS, PTPRT, PTPRT-DT, PTPRU,
PTPRZ1, PTRH1, PTRH2, PTRHD1, PTS, PTTG1, PTTG1IP, PUDP, PUF60, PUM1, PUM2, PURA, PURB, PURG, PUS1, PUS10, PUS3, PUS7, PUS7L, PUSL1, PVALB, PVR, PVT1, PWP1, PWP2,
PWWP2A, PWWP2B, PWWP3A, PXDC1, PXDN, PXDNL, PXK, PXMP2, PXMP4, PXN, PXN-AS1, PXT1, PXYLP1, PYCARD, PYCR1, PYCR2, PYCR3, PYDC1, PYGB, PYGL, PYGM, PYGO1, PYGO2, PYM1, PYROXD1,
PYROXD2, PYY, QARS1, QDPR, QKI, QNG1, QPCT, QPCTL, QPRT, QRFP, QRFPR, QRICH1, QRICH2, QRSL1, QSER1, QSOX1, QSOX2, QTGAL, QTMAN-AS1, QTRT1, QTRT2, R3HCC1, R3HCC1L, R3HDM1, R3HDM2,
R3HDM2-DT, R3HDM4, R3HDML, R3HDML-AS1, RAB10, RAB11A, RAB11B, RAB11B-AS1, RAB11FIP1, RAB11FIP2, RAB11FIP3, RAB11FIP4, RAB11FIP5, RAB12, RAB14, RAB15, RAB17, RAB18, RAB19, RAB1A, RAB1B, RAB20, RAB21, RAB22A, RAB23,
RAB24, RAB26, RAB27A, RAB27B, RAB28, RAB29, RAB2A, RAB2B, RAB30, RAB30-DT, RAB31, RAB32, RAB33B, RAB33B-AS1, RAB34, RAB35, RAB35-AS1, RAB36, RAB37, RAB39A, RAB3A, RAB3C, RAB3D, RAB3GAP1, RAB3GAP2,
RAB3IL1, RAB3IP, RAB3IP-DT, RAB40AL, RAB40B, RAB40C, RAB41, RAB42, RAB43, RAB44, RAB4A, RAB4A-AS1, RAB4B, RAB5A, RAB5B, RAB5C, RAB5IF, RAB6A, RAB6B, RAB6C, RAB6D, RAB7A, RAB7B, RAB8A, RAB8B,
RAB9A, RAB9B, RABAC1, RABEP1, RABEP2, RABEPK, RABGAP1, RABGAP1L, RABGAP1L-DT, RABGEF1, RABGEF1P1, RABGGTA, RABIF, RABL2A, RABL2B, RABL3, RABL6, RAC1, RAC2, RAC3, RACGAP1, RACK1, RAD1, RAD17, RAD18,
RAD21, RAD21-AS1, RAD21L1, RAD23A, RAD23B, RAD50, RAD51, RAD51-AS1, RAD51AP2, RAD51B, RAD51C, RAD51D, RAD52, RAD54B, RAD54L, RAD9A, RAD9B, RADIL, RADX, RAE1, RAET1E-AS1, RAET1G, RAET1K, RAET1L, RAF1,
RAG1, RAI1, RAI14, RAI2, RALA, RALB, RALBP1, RALBP1P1, RALGAPA1, RALGAPA1P1, RALGAPA2, RALGAPB, RALGDS, RALGPS1, RALGPS2, RALY, RALYL, RAMP1, RAMP2, RAMP2-AS1, RAMP3, RAN, RANBP1, RANBP10, RANBP2,
RANBP3, RANBP3-DT, RANBP6, RANBP9, RANGAP1, RANGRF, RAP1A, RAP1B, RAP1GAP, RAP1GAP2, RAP1GDS1, RAP2A, RAP2B, RAP2C, RAP2C-AS1, RAPGEF1, RAPGEF2, RAPGEF3, RAPGEF4, RAPGEF4-AS1, RAPGEF5, RAPGEF6, RAPGEFL1, RAPH1, RAPSN,
RARA, RARG, RARRES1, RARRES2, RARRES2P5, RARRES2P6, RARRES2P9, RARS1, RARS2, RASA1, RASA2, RASA3, RASA4, RASA4B, RASAL1, RASAL2, RASAL2-AS1, RASAL3, RASD1, RASD2, RASGEF1A, RASGEF1B, RASGEF1C, RASGRF1, RASGRF2,
RASGRP1, RASGRP2, RASGRP4, RASIP1, RASL10A, RASL10B, RASL11A, RASL11B, RASL12, RASSF1, RASSF1-AS1, RASSF10, RASSF2, RASSF3, RASSF3-AS1, RASSF4, RASSF5, RASSF6, RASSF7, RASSF8, RASSF8-AS1, RAVER1, RAVER2, RAX, RAX2,
RB1, RB1-DT, RB1CC1, RBAKDN, RBBP4, RBBP5, RBBP6, RBBP7, RBBP8, RBBP8NL, RBBP9, RBCK1, RBFA, RBFADN, RBFOX1, RBFOX2, RBFOX3, RBIS, RBKS, RBL1, RBL2, RBM10, RBM11, RBM12, RBM12B,
RBM12B-DT, RBM14, RBM14-RBM4, RBM15, RBM15-AS1, RBM15B, RBM17, RBM18, RBM19, RBM20, RBM22, RBM23, RBM24, RBM25, RBM26, RBM26-AS1, RBM27, RBM27-POU4F3, RBM28, RBM3, RBM33, RBM33-DT, RBM34, RBM38, RBM39,
RBM39P1, RBM4, RBM42, RBM44, RBM45, RBM46, RBM46-AS1, RBM47, RBM47-AS1, RBM48, RBM4B, RBM5, RBM6, RBM7, RBMS1, RBMS3, RBMX, RBMX2, RBMXL1, RBMXL2, RBP1, RBP4, RBP5, RBP7, RBPJ,
RBPJL, RBPMS, RBPMS-AS1, RBPMS2, RBSN, RBX1, RC3H1, RC3H1-DT, RC3H2, RCAN1, RCAN2, RCAN2-DT, RCAN3, RCBTB1, RCBTB2, RCC1, RCC1L, RCC2, RCC2-AS1, RCCD1, RCE1, RCHY1, RCL1, RCN1, RCN2,
RCN3, RCOR1, RCOR3, RCSD1, RDH10, RDH10-AS1, RDH13, RDM1, RDM1P5, RDX, RDXP1, REC114, REC8, RECK, RECQL, RECQL4, RECQL5, REEP1, REEP2, REEP3, REEP4, REEP5, REEP6, REL, REL-DT,
RELA, RELB, RELL1, RELL2, RELN, RELT, REM1, REM2, REN, RENBP, REPIN1, REPIN1-AS1, REPS1, REPS2, RER1, RERE, RERG, RESF1, RESP18, REST, RET, RETREG1, RETREG2, RETREG3, RETSAT,
REV1, REV3L, REX1BD, REXO1, REXO2, REXO4, REXO5, RF02164, RFC1, RFC2, RFC4, RFC5, RFESD, RFFL, RFK, RFKP6, RFNG, RFPL2, RFT1, RFTN1, RFWD3, RFX1, RFX2, RFX3, RFX4,
RFX5, RFX6, RFX7, RFX8, RFXANK, RFXAP, RGCC, RGL1, RGL2, RGL3, RGMA, RGMB, RGMB-AS1, RGP1, RGPD1, RGPD3, RGPD4, RGPD4-DT, RGPD8, RGR, RGS10, RGS11, RGS12, RGS14, RGS16,
RGS17, RGS19, RGS2, RGS20, RGS22, RGS3, RGS5, RGS6, RGS7, RGS8, RGS9, RGS9BP, RHBDD1, RHBDD2, RHBDD3, RHBDF1, RHBDF2, RHBDL1, RHBDL2, RHBDL3, RHBG, RHCE, RHCG, RHEB, RHEBL1,
RHEBP3, RHNO1, RHOA, RHOB, RHOBTB1, RHOBTB2, RHOBTB2-AS1, RHOBTB3, RHOC, RHOD, RHOF, RHOG, RHOQ, RHOT1, RHOT1P1, RHOT2, RHOV, RHOXF1P1, RHOXF1P2, RHPN1, RHPN1-AS1, RHPN2, RIBC1, RIBC2, RIC1,
RIC3, RIC3-DT, RIC8A, RIC8B, RICTOR, RIDA, RIGI, RIIAD1, RILP, RILPL1, RILPL2, RIMKLA, RIMKLB, RIMOC1, RIMS1, RIMS2, RIMS3, RIMS4, RIN1, RIN2, RIN3, RING1, RINL, RINT1, RIOK1,
RIOK3, RIOX1, RIOX2, RIPK1, RIPK2, RIPOR1, RIPOR2, RIPOR3, RIPPLY2, RIPPLY3, RIT1, RITA1, RLF, RLIG1, RLIM, RLIMP3, RLN3, RMC1, RMDN1, RMDN2, RMDN3, RMI1, RMI2, RMND1, RMND5A,
RMND5B, RMP24, RMP64, RMRP, RN7SK, RN7SKP114, RN7SKP119, RN7SKP130, RN7SKP175, RN7SKP210, RN7SKP216, RN7SKP252, RN7SKP80, RN7SL1, RN7SL105P, RN7SL160P, RN7SL178P, RN7SL2, RN7SL204P, RN7SL263P, RN7SL266P, RN7SL3, RN7SL32P, RN7SL33P, RN7SL356P,
RN7SL359P, RN7SL364P, RN7SL381P, RN7SL417P, RN7SL443P, RN7SL453P, RN7SL45P, RN7SL471P, RN7SL521P, RN7SL525P, RN7SL555P, RN7SL636P, RN7SL665P, RN7SL668P, RN7SL66P, RN7SL685P, RN7SL68P, RN7SL692P, RN7SL771P, RN7SL832P, RN7SL835P, RN7SL838P, RN7SL850P, RN7SL862P, RNA5-8SP5,
RNA5S12, RNA5S6, RNA5S8, RNA5SP146, RNA5SP155, RNA5SP162, RNA5SP174, RNA5SP175, RNA5SP18, RNA5SP19, RNA5SP206, RNA5SP207, RNA5SP21, RNA5SP243, RNA5SP283, RNA5SP284, RNA5SP357, RNA5SP358, RNA5SP359, RNA5SP377, RNA5SP408, RNA5SP409, RNA5SP422, RNA5SP423, RNA5SP434,
RNA5SP478, RNA5SP488, RNA5SP492, RNA5SP528, RNA5SP530, RNA5SP532, RNA5SP74, RNA5SP77, RNA5SP85, RNA5SP88, RNA5SP89, RNASE11, RNASE4, RNASEH1, RNASEH1-DT, RNASEH1P1, RNASEH1P2, RNASEH2A, RNASEH2B, RNASEH2C, RNASEK, RNASEK-C17orf49, RNASET2, RND2, RND3,
RNF10, RNF103, RNF103-CHMP3, RNF11, RNF111, RNF113A, RNF113B, RNF114, RNF115, RNF122, RNF123, RNF126, RNF126P1, RNF13, RNF135, RNF138, RNF139-DT, RNF14, RNF141, RNF144A, RNF144B, RNF145, RNF146, RNF149, RNF14P3,
RNF150, RNF152, RNF157, RNF157-AS1, RNF166, RNF167, RNF168, RNF169, RNF17, RNF170, RNF175, RNF180, RNF181, RNF182, RNF183, RNF187, RNF19A, RNF19B, RNF2, RNF207, RNF208, RNF212, RNF213, RNF213-AS1, RNF214,
RNF215, RNF216, RNF216P1, RNF217, RNF220, RNF224, RNF225, RNF227, RNF24, RNF25, RNF31, RNF32, RNF32-DT, RNF38, RNF39, RNF4, RNF40, RNF41, RNF43, RNF44, RNF5, RNF6, RNF7, RNF8, RNFT1,
RNFT1-DT, RNFT2, RNGTT, RNH1, RNLS, RNMT, RNPC3, RNPC3-DT, RNPEP, RNPEPL1, RNPS1, RNU1-125P, RNU1-129P, RNU1-151P, RNU1-154P, RNU1-31P, RNU1-38P, RNU1-5P, RNU1-6P, RNU11-3P, RNU12, RNU2-32P, RNU2-37P, RNU2-4P, RNU2-51P,
RNU2-63P, RNU4-63P, RNU4ATAC, RNU5B-1, RNU5E-6P, RNU5F-2P, RNU6-1, RNU6-1028P, RNU6-103P, RNU6-106P, RNU6-1105P, RNU6-1148P, RNU6-1149P, RNU6-1214P, RNU6-1236P, RNU6-140P, RNU6-163P, RNU6-2, RNU6-225P, RNU6-237P, RNU6-327P, RNU6-567P, RNU6-573P, RNU6-664P, RNU6-7,
RNU6-703P, RNU6-781P, RNU6-8, RNU6-819P, RNU6-826P, RNU6-832P, RNU6-845P, RNU6-850P, RNU6-857P, RNU6-882P, RNU6-9, RNU6-925P, RNU6-92P, RNU6-964P, RNU6-993P, RNU6ATAC, RNU7-182P, RNU7-22P, RNU7-27P, RNU7-43P, RNU7-87P, RNVU1-1, RNVU1-17, RNVU1-19, RNVU1-2,
RNVU1-21, RNVU1-22, RNVU1-28, RNVU1-4, RNVU1-6, RNY3, RNY4P29, RNY4P30, RO60, ROBO1, ROBO2, ROBO3, ROBO4, ROCK1, ROCK1P1, ROCK2, ROGDI, ROM1, ROMO1, ROPN1L, ROR1, ROR2, RORA, RORA-AS1, RORB,
RORC, ROSSALIND, RP2, RP9, RPA1, RPA3, RPAIN, RPAP1, RPAP2, RPAP3, RPE, RPF2, RPGR, RPGRIP1, RPGRIP1L, RPH3A, RPH3AL, RPH3AL-AS1, RPIA, RPL10, RPL10A, RPL10L, RPL10P15, RPL10P2, RPL11,
RPL12, RPL12P12, RPL13, RPL13A, RPL13AP18, RPL13AP3, RPL13AP5, RPL13P10, RPL13P12, RPL13P5, RPL13P6, RPL14, RPL15, RPL15P18, RPL17, RPL17-C18orf32, RPL18, RPL18A, RPL18AP10, RPL18AP2, RPL19, RPL19P15, RPL21, RPL21P122, RPL21P45,
RPL21P96, RPL22, RPL22L1, RPL23, RPL23A, RPL23AP49, RPL23AP5, RPL23AP7, RPL23AP79, RPL23AP82, RPL26, RPL26L1, RPL26L1-AS1, RPL26P34, RPL27, RPL27A, RPL27AP6, RPL28, RPL29, RPL3, RPL31, RPL31P2, RPL31P59, RPL34P27, RPL35,
RPL36, RPL36AL, RPL36P12, RPL36P20, RPL36P6, RPL37, RPL37A, RPL37A-DT, RPL39, RPL39L, RPL3L, RPL4, RPL5, RPL6, RPL6P3, RPL7, RPL7A, RPL7AP47, RPL7AP77, RPL7AP8, RPL8, RPL8P4, RPL9, RPLP0, RPLP1,
RPLP2, RPN1, RPN2, RPP14, RPP21, RPP25, RPP25L, RPP30, RPP38, RPP38-DT, RPP40, RPPH1, RPRD1A, RPRD1B, RPRD2, RPRM, RPS10, RPS10-NUDT3, RPS11, RPS12, RPS12P9, RPS13, RPS14, RPS15, RPS15A,
RPS15P1, RPS15P5, RPS15P6, RPS15P7, RPS15P9, RPS16, RPS17, RPS18, RPS18P5, RPS19, RPS19BP1, RPS2, RPS20, RPS21, RPS21-DT, RPS23, RPS24, RPS25, RPS27A, RPS27AP4, RPS27L, RPS28, RPS28P5, RPS29, RPS29P10,
RPS2P1, RPS2P10, RPS2P11, RPS2P17, RPS2P20, RPS2P21, RPS2P24, RPS2P28, RPS2P29, RPS2P31, RPS2P32, RPS2P33, RPS2P34, RPS2P35, RPS2P38, RPS2P4, RPS2P40, RPS2P42, RPS2P46, RPS2P48, RPS2P5, RPS2P50, RPS2P51, RPS2P53, RPS2P55,
RPS2P6, RPS2P7, RPS2P8, RPS3, RPS3A, RPS4X, RPS4XP10, RPS4XP16, RPS5, RPS6, RPS6KA1, RPS6KA2, RPS6KA3, RPS6KA4, RPS6KA5, RPS6KA6, RPS6KB2, RPS6KC1, RPS6KL1, RPS6P21, RPS7, RPS8, RPS8P1, RPSA, RPSAP17,
RPSAP31, RPSAP70, RPTOR, RPUSD1, RPUSD3, RPUSD4, RRAD, RRAGA, RRAGB, RRAGC, RRAGC-DT, RRAGD, RRAS, RRAS2, RRBP1, RREB1, RRM1, RRM2, RRM2B, RRM2P2, RRN3, RRN3P1, RRP1, RRP12, RRP15,
RRP1B, RRP36, RRP7A, RRP7BP, RRP8, RRP9, RRS1, RRS1-DT, RSAD1, RSAD2, RSBN1, RSBN1L, RSF1, RSL1D1, RSL24D1, RSPH1, RSPH1-DT, RSPH10B, RSPH14, RSPH3, RSPH6A, RSPH9, RSPO1, RSPO2, RSPO3,
RSPO4, RSPRY1, RSRC1, RSRC2, RSRP1, RSU1, RTBDN, RTBDN-AS1, RTCA, RTCB, RTEL1, RTEL1-TNFRSF6B, RTF1, RTF2, RTKN, RTKN2, RTL10, RTL5, RTL8A, RTL8B, RTL8C, RTN1, RTN2, RTN3, RTN4,
RTN4IP1, RTN4R, RTN4RL1, RTN4RL1-AS1, RTN4RL2, RTP4, RTP5, RTRAF, RTTN, RUBCN, RUBCNL, RUFY1, RUFY2, RUFY3, RUFY4, RUMY1, RUNDC1, RUNDC3A, RUNDC3B, RUNX1T1, RUNX2, RUNX3, RUSC1, RUSC1-AS1, RUSC2,
RUSF1, RUSF1-DT, RUVBL1, RUVBL1-AS1, RUVBL2, RWDD1, RWDD2A, RWDD2B, RWDD3, RWDD3-DT, RWDD4, RXFP3, RXRA, RXRB, RXRG, RXYLT1, RYK, RYR1, RYR2, RYR3, RYR3-DT, S100A1, S100A10, S100A11, S100A13,
S100A14, S100A16, S100A2, S100A4, S100A5, S100A6, S100B, S100PBP, S100Z, S1PR1, S1PR2, S1PR3, S1PR5, SAAL1, SAC3D1, SACK1A, SACK1B, SACK1C, SACK1D, SACK1E, SACK1F, SACK1G, SACK1H, SACM1L, SACS,
SAE1, SAFB, SAFB2, SALL1, SALL2, SALL3, SALL4, SALL4P1, SALL4P5, SAMD11, SAMD12, SAMD13, SAMD14, SAMD15, SAMD3, SAMD4A, SAMD4B, SAMD5, SAMD8, SAMHD1, SAMM50, SAMTOR, SANBR, SAP130, SAP18,
SAP25, SAP30-DT, SAP30BP, SAP30L, SAP30L-AS1, SAPCD2, SAPCD2P2, SAR1A, SAR1B, SARAF, SARDH, SARM1, SARS1, SARS2, SART1, SART3, SASH1, SAT1, SAT1-DT, SAT2, SATB1, SATB2, SATB2-AS1, SAV1, SAXO1,
SAXO2, SAXO3, SAXO4, SAXO5, SAXO6, SAYSD1, SBDS, SBDSP1, SBF1, SBF1P1, SBF2, SBF2-AS1, SBK1, SBK2, SBK3, SBNO1, SBNO1-AS1, SBNO2, SBSPON, SC5D, SCAANT1, SCAF1, SCAF11, SCAF4, SCAF8,
SCAI, SCAMP1, SCAMP1-AS1, SCAMP2, SCAMP3, SCAMP4, SCAMP5, SCAND1, SCAND3, SCAND3-AS1, SCAP, SCAPER, SCARA3, SCARB1, SCARB2, SCARF1, SCARNA13, SCARNA16, SCARNA17, SCD, SCD5, SCFD1, SCFD2, SCGB3A1, SCGN,
SCHIP1, SCHLAP1, SCLT1, SCLY, SCMH1, SCMH1-DT, SCML1, SCML2, SCN11A, SCN1B, SCN3B, SCN4A, SCN4B, SCN5A, SCN8A, SCN9A, SCNN1A, SCNN1B, SCNN1D, SCNN1G, SCO1, SCO2, SCP2, SCPEP1, SCRIB,
SCRN1, SCRN2, SCRN3, SCRT1, SCRT2, SCTR, SCTR-AS1, SCUBE1, SCUBE1-AS2, SCUBE2, SCUBE3, SCX, SCYL1, SCYL2, SDAD1P1, SDC1, SDC2, SDC3, SDC4, SDCBP, SDCBP2-AS1, SDCCAG8, SDE2, SDF2, SDF2L1,
SDF4, SDHA, SDHAF1, SDHAF2, SDHAF3, SDHAF4, SDHAP1, SDHAP2, SDHAP3, SDHAP4, SDHB, SDHC, SDHD, SDK1, SDK2, SDR16C5, SDR39U1, SDR42E1, SDSL, SEC11A, SEC11C, SEC13, SEC14L1, SEC14L2, SEC14L4,
SEC14L5, SEC16A, SEC1P, SEC22A, SEC22B, SEC22C, SEC23A, SEC23A-AS1, SEC23B, SEC23IP, SEC24A, SEC24B, SEC24B-AS1, SEC24C, SEC24D, SEC31A, SEC31B, SEC61A1, SEC61A2, SEC61B, SEC61G, SEC61G-DT, SEC62, SEC63, SECISBP2,
SECISBP2L, SECTM1, SEH1L, SEL1L, SEL1L2, SEL1L3, SELENBP1, SELENOF, SELENOH, SELENOI, SELENOK, SELENOM, SELENON, SELENOO, SELENOOLP, SELENOS, SELENOT, SELENOV, SELENOW, SEMA3B, SEMA3C, SEMA3D, SEMA3F, SEMA3G, SEMA4A,
SEMA4B, SEMA4C, SEMA4D, SEMA4F, SEMA4G, SEMA5A, SEMA5B, SEMA6A, SEMA6A-AS1, SEMA6A-AS2, SEMA6B, SEMA6C, SEMA6D, SEMA7A, SENP1, SENP2, SENP3, SENP5, SENP6, SENP8, SEPHS1, SEPHS1P6, SEPSECS, SEPTIN1, SEPTIN10,
SEPTIN11, SEPTIN2, SEPTIN3, SEPTIN4, SEPTIN5, SEPTIN6, SEPTIN7, SEPTIN7-DT, SEPTIN7P11, SEPTIN7P13, SEPTIN7P2, SEPTIN7P6, SEPTIN7P9, SEPTIN8, SEPTIN9, SERAC1, SERBP1, SERF2, SERGEF, SERHL, SERHL2, SERINC1, SERINC2, SERINC3, SERINC4,
SERINC5, SERP1, SERP2, SERPINA1, SERPINA5, SERPINB1, SERPINB5, SERPINB6, SERPINB8, SERPINB9, SERPINE1, SERPINE2, SERPINF1, SERPING1, SERPINH1, SERPINI1, SERTAD1, SERTAD2, SERTAD3, SERTAD3-AS1, SERTAD4, SESN1, SESN2, SESN3, SESTD1,
SET, SETBP1, SETBP1-DT, SETD1A, SETD1B, SETD2, SETD3, SETD4, SETD5, SETD6, SETD9, SETDB1, SETDB2, SETMAR, SETX, SEZ6, SEZ6L, SEZ6L2, SF1, SF3A1, SF3A2, SF3A3, SF3B1, SF3B2, SF3B3,
SF3B4, SF3B6, SFI1, SFMBT1, SFR1, SFRP2, SFRP4, SFRP5, SFSWAP, SFT2D1, SFT2D2, SFTA2, SFTA3, SFTPB, SFTPC, SFTPD, SFXN1, SFXN2, SFXN3, SFXN4, SFXN5, SGCA, SGCB, SGCE, SGIP1,
SGK1, SGK2, SGK3, SGMS1, SGMS2, SGO1, SGO2, SGPL1, SGSH, SGSM1, SGSM2, SGSM3, SGTA, SGTB, SH2B1, SH2B2, SH2B3, SH2D2A, SH2D3A, SH2D3C, SH2D4A, SH2D4B, SH2D5, SH2D6, SH2D7,
SH3BGR, SH3BGRL2, SH3BGRL3, SH3BP1, SH3BP2, SH3BP4, SH3BP5, SH3BP5L, SH3GL1, SH3GL1P1, SH3GL2, SH3GL3, SH3GLB1, SH3GLB2, SH3KBP1, SH3PXD2A, SH3PXD2B, SH3RF1, SH3RF2, SH3RF3, SH3TC1, SH3TC2, SH3TC2-DT, SH3YL1, SHANK1,
SHANK2, SHANK2-AS1, SHARPIN, SHB, SHBG, SHC1, SHC2, SHC4, SHCBP1, SHCBP1L, SHE, SHF, SHFL, SHH, SHISA2, SHISA3, SHISA4, SHISA5, SHISA6, SHISA7, SHISA9, SHISAL1, SHISAL2A, SHISAL2B, SHKBP1,
SHLD2, SHLD3, SHMT1, SHMT2, SHOC1, SHOC2, SHOX2, SHPK, SHPRH, SHQ1, SHROOM1, SHROOM2, SHROOM3, SHROOM4, SHTN1, SIAE, SIAH1, SIDT1, SIDT2, SIGIRR, SIGLEC1, SIGLEC11, SIGLEC15, SIGLEC17P, SIGLEC6,
SIGLECL1, SIGMAR1, SIK2, SIK3, SIKE1, SIL1, SIM1, SIM2, SIMC1, SIN3A, SIN3B, SINHCAF, SIPA1, SIPA1L1, SIPA1L3, SIRAL1, SIRAL2, SIRPA, SIRT1, SIRT2, SIRT3, SIRT5, SIRT6, SIRT7, SIT1,
SIVA1, SIX1, SIX2, SIX3-AS1, SIX4, SIX5, SKA1, SKA3, SKAP1, SKAP2, SKI, SKIC2, SKIC3, SKIC8, SKIDA1, SKIL, SKOR1, SKOR1-AS1, SKOR2, SKP1, SKP2, SLA, SLAIN1, SLAIN2, SLAMF8,
SLBP, SLC10A3, SLC10A4, SLC10A7, SLC11A2, SLC12A2, SLC12A2-DT, SLC12A4, SLC12A5, SLC12A5-AS1, SLC12A6, SLC12A7, SLC12A8, SLC12A9, SLC12A9-AS1, SLC13A3, SLC13A4, SLC13A5, SLC14A1, SLC15A4, SLC16A1, SLC16A10, SLC16A11, SLC16A12, SLC16A13,
SLC16A14, SLC16A14P1, SLC16A2, SLC16A3, SLC16A5, SLC16A6, SLC16A7, SLC16A9, SLC17A3, SLC17A5, SLC17A7, SLC17A9, SLC18A1, SLC18A2, SLC18B1, SLC19A1, SLC19A2, SLC19A3, SLC1A1, SLC1A2, SLC1A2-AS1, SLC1A2-AS2, SLC1A4, SLC1A5, SLC1A6,
SLC20A1, SLC20A2, SLC22A11, SLC22A15, SLC22A16, SLC22A17, SLC22A2, SLC22A23, SLC22A3, SLC22A31, SLC22A4, SLC22A5, SLC22A6, SLC23A2, SLC24A1, SLC24A3, SLC24A4, SLC25A1, SLC25A10, SLC25A11, SLC25A12, SLC25A13, SLC25A14, SLC25A15, SLC25A16,
SLC25A17, SLC25A19, SLC25A1P5, SLC25A2, SLC25A20, SLC25A21, SLC25A22, SLC25A23, SLC25A24, SLC25A25, SLC25A26, SLC25A27, SLC25A28, SLC25A29, SLC25A3, SLC25A30, SLC25A31, SLC25A32, SLC25A33, SLC25A34, SLC25A35, SLC25A36, SLC25A37, SLC25A38, SLC25A39,
SLC25A39P2, SLC25A3P1, SLC25A4, SLC25A40, SLC25A42, SLC25A43, SLC25A44, SLC25A45, SLC25A46, SLC25A48, SLC25A5, SLC25A5-AS1, SLC25A51, SLC25A51P4, SLC25A52, SLC25A6, SLC26A1, SLC26A10P, SLC26A11, SLC26A2, SLC26A4, SLC26A5, SLC26A6, SLC26A8, SLC27A1,
SLC27A2, SLC27A3, SLC27A4, SLC27A5, SLC27A6, SLC29A1, SLC29A2, SLC29A3, SLC29A4, SLC2A1, SLC2A1-DT, SLC2A10, SLC2A11, SLC2A13, SLC2A14, SLC2A4, SLC2A4RG, SLC2A5, SLC2A6, SLC2A8, SLC2A9, SLC30A1, SLC30A10, SLC30A2, SLC30A3,
SLC30A4, SLC30A5, SLC30A6, SLC30A6-DT, SLC30A7, SLC30A8, SLC31A1, SLC31A2, SLC32A1, SLC33A1, SLC33A2, SLC34A2, SLC35A1, SLC35A2, SLC35A3, SLC35A4, SLC35A5, SLC35B1, SLC35B2, SLC35B3, SLC35B4, SLC35C1, SLC35D1, SLC35D2, SLC35D3,
SLC35D4, SLC35E1, SLC35E2B, SLC35E3, SLC35E4, SLC35F2, SLC35F3, SLC35F4, SLC35F5, SLC35F6, SLC35G1, SLC35G2, SLC35G3, SLC35G5, SLC35H1, SLC36A1, SLC36A4, SLC37A1, SLC37A2, SLC37A3, SLC37A4, SLC38A1, SLC38A10, SLC38A11, SLC38A12,
SLC38A2, SLC38A2-AS1, SLC38A3, SLC38A4, SLC38A4-AS1, SLC38A5, SLC38A6, SLC38A7, SLC38A8, SLC38A9, SLC39A1, SLC39A11, SLC39A12, SLC39A13, SLC39A13-AS1, SLC39A14, SLC39A3, SLC39A4, SLC39A6, SLC39A7, SLC39A8, SLC39A9, SLC3A2, SLC40A1, SLC41A1,
SLC41A2, SLC41A3, SLC41A3-AS1, SLC43A1, SLC43A2, SLC43A3, SLC44A1, SLC44A2, SLC44A3, SLC44A3-AS1, SLC45A1, SLC45A2, SLC45A3, SLC45A4, SLC45A4-AS1, SLC46A1, SLC46A2, SLC46A3, SLC47A1, SLC47A1P1, SLC47A2, SLC48A1, SLC49A3, SLC49A4, SLC4A1,
SLC4A10, SLC4A11, SLC4A1AP, SLC4A2, SLC4A3, SLC4A4, SLC4A5, SLC4A7, SLC4A8, SLC4A8-AS1, SLC50A1, SLC51A, SLC52A1, SLC52A2, SLC52A3, SLC5A1, SLC5A10, SLC5A2, SLC5A3, SLC5A6, SLC5A7, SLC60A1, SLC60A2, SLC60A2-DT, SLC61A1,
SLC66A1, SLC66A1LP, SLC66A2, SLC66A3, SLC67A1, SLC67A1-AS, SLC67A2, SLC68A1, SLC6A1, SLC6A12, SLC6A12-AS1, SLC6A15, SLC6A16, SLC6A17, SLC6A18, SLC6A2, SLC6A20, SLC6A3, SLC6A4, SLC6A6, SLC6A7, SLC6A8, SLC6A9, SLC71A1, SLC71A2,
SLC71A3P, SLC75A1, SLC7A1, SLC7A10, SLC7A11-AS1, SLC7A14, SLC7A2, SLC7A3, SLC7A4, SLC7A5, SLC7A5-AS1, SLC7A5P1, SLC7A6, SLC7A6OS, SLC7A7, SLC7A8, SLC7A9, SLC8A1, SLC8A2, SLC8A3, SLC8B1, SLC9A1, SLC9A2, SLC9A3, SLC9A3P3,
SLC9A4, SLC9A5, SLC9A6, SLC9A7, SLC9A7P1, SLC9A8, SLC9B1, SLC9B2, SLC9D1, SLCO2A1, SLCO2B1, SLCO3A1, SLCO4A1, SLCO4A1-AS1, SLCO4C1, SLCO5A1, SLCO5A1-AS1, SLCO6A1, SLF2, SLFN11, SLFN12L, SLFN13, SLFN5, SLIRP, SLIRP-OT1,
SLIT1, SLIT2, SLIT3, SLITRK2, SLITRK3, SLITRK4, SLITRK5, SLK, SLMAP, SLTM, SLU7, SLURP1, SLX4, SLX9, SMAD1, SMAD2, SMAD3, SMAD4, SMAD5, SMAD6, SMAD7, SMAD9, SMAGP, SMAP1, SMAP2,
SMARCA1, SMARCA2, SMARCA4, SMARCAD1, SMARCAD1-DT, SMARCAL1, SMARCB1, SMARCC1, SMARCC2, SMARCD1, SMARCD2, SMARCD3, SMARCE1, SMC1A, SMC1B, SMC2, SMC3, SMC4, SMC5, SMC6, SMCHD1, SMCO2, SMCO4, SMCR8, SMDT1,
SMG1, SMG1P1, SMG1P3, SMG1P5, SMG5, SMG6, SMG7, SMG7-AS1, SMG9, SMIM1, SMIM10L1, SMIM10L2A, SMIM10L2B, SMIM12, SMIM13, SMIM14, SMIM14-DT, SMIM15, SMIM15P2, SMIM17, SMIM19, SMIM2-AS1, SMIM20, SMIM22, SMIM24,
SMIM26, SMIM29, SMIM32, SMIM36, SMIM43, SMIM7, SMKR1, SMNDC1, SMO, SMOC1, SMOC2, SMOX, SMPD1, SMPD2, SMPD3, SMPD4, SMPD4BP, SMPD4P2, SMS, SMTN, SMTNL2, SMU1, SMUG1, SMURF1, SMURF2,
SMYD2, SMYD3, SMYD4, SMYD5, SNAI1, SNAI2, SNAI3, SNAI3-AS1, SNAP23, SNAP25, SNAP25-AS1, SNAP29, SNAP47, SNAP91, SNAPC1, SNAPC2, SNAPC3, SNAPC4, SNAPC5, SNAPIN, SNCA, SNCA-AS1, SNCAIP, SNCB, SNCG,
SND1, SNED1, SNF8, SNHG1, SNHG10, SNHG11, SNHG12, SNHG15, SNHG16, SNHG17, SNHG18, SNHG19, SNHG20, SNHG26, SNHG28, SNHG29, SNHG31, SNHG32, SNHG33, SNHG4, SNHG5, SNHG8, SNN, SNORA10, SNORA13,
SNORA14B, SNORA16A, SNORA1B, SNORA21, SNORA24, SNORA24B, SNORA26, SNORA48, SNORA50C, SNORA57, SNORA5A, SNORA71D, SNORA71E, SNORA73, SNORA78, SNORA80B, SNORC, SNORD101, SNORD104, SNORD115-1, SNORD115-37, SNORD115-7, SNORD12B, SNORD12C, SNORD13D,
SNORD15A, SNORD1C, SNORD2, SNORD23, SNORD24, SNORD25, SNORD26, SNORD27, SNORD33, SNORD34, SNORD35A, SNORD37, SNORD42B, SNORD43, SNORD46, SNORD48, SNORD49A, SNORD50B, SNORD54, SNORD55, SNORD58A, SNORD58B, SNORD59A, SNORD60, SNORD62A,
SNORD95, SNPH, SNRK, SNRNP200, SNRNP25, SNRNP40, SNRNP48, SNRNP70, SNRPA, SNRPA1, SNRPA1-DT, SNRPB, SNRPB2, SNRPC, SNRPD1, SNRPD2, SNRPD3, SNRPE, SNRPF, SNRPF-DT, SNRPG, SNRPN, SNTA1, SNTB1, SNTB2,
SNTG1, SNTG2, SNTG2-AS1, SNU13, SNUPN, SNURF, SNX1, SNX10, SNX10-AS1, SNX11, SNX12, SNX13, SNX14, SNX15, SNX16, SNX17, SNX18, SNX19, SNX2, SNX21, SNX22, SNX24, SNX25, SNX25P1, SNX27,
SNX29, SNX29P2, SNX3, SNX30, SNX30-DT, SNX31, SNX32, SNX33, SNX4, SNX5, SNX6, SNX7, SNX8, SNX9, SOAT1, SOAT2, SOBP, SOCS1, SOCS2, SOCS2-AS1, SOCS3, SOCS3-DT, SOCS4, SOCS5, SOCS5P2,
SOCS5P3, SOCS5P5, SOCS6, SOCS7, SOD1, SOD2, SOHLH2, SON, SORBS1, SORBS2, SORBS2-AS1, SORBS3, SORCS1, SORCS2, SORCS3, SORD, SORD2P, SORL1, SORT1, SOS1, SOS2, SOWAHA, SOWAHB, SOWAHC, SOWAHCP5,
SOWAHD, SOX1, SOX1-OT, SOX10, SOX11, SOX12, SOX13, SOX14, SOX15, SOX18, SOX2, SOX2-OT, SOX21, SOX21-AS1, SOX3, SOX30, SOX7, SOX8, SOX9-AS1, SP1, SP100, SP110, SP140L, SP2, SP3,
SP4, SP5, SP6, SP8, SP9, SPA17, SPACA1, SPACA4, SPACA5, SPACA6, SPACA6-AS1, SPACA9, SPAG1, SPAG16, SPAG4, SPAG5, SPAG6, SPAG7, SPAG8, SPAG9, SPART, SPART-AS1, SPAST, SPATA1, SPATA13,
SPATA16, SPATA17, SPATA18, SPATA2, SPATA20, SPATA22, SPATA24, SPATA2L, SPATA32, SPATA33, SPATA4, SPATA41, SPATA6, SPATA6L, SPATA7, SPATC1, SPATC1L, SPATS1, SPATS2L, SPC24, SPC25, SPCS1, SPCS2, SPCS3, SPCS3-AS1,
SPDL1, SPDYA, SPDYC, SPECC1, SPECC1-DT, SPECC1L, SPECC1L-ADORA2A, SPEF1, SPEF2, SPEG, SPEN, SPEN-AS1, SPESP1, SPG11, SPG21, SPHK1, SPHK2, SPHKAP, SPI1, SPICE1, SPIDR, SPIN1, SPIN2A, SPIN2B, SPIN2P1,
SPIN3, SPIN4, SPINDOC, SPINK2, SPINT1, SPINT1-AS1, SPINT2, SPIRE1, SPIRE2, SPMAP1, SPMAP2, SPMAP2L, SPMIP3, SPMIP4, SPMIP5, SPMIP6, SPMIP8, SPNS1, SPNS2, SPNS3, SPO11, SPOCD1, SPOCK1, SPOCK2, SPOCK3,
SPON1, SPON2, SPOP, SPOPL, SPOUT1, SPPL2A, SPPL2B, SPPL3, SPR, SPRED1, SPRED2, SPRED3, SPRING1, SPRTN, SPRY1, SPRY2, SPRY3, SPRY4, SPRYD3, SPRYD4, SPRYD7, SPSB1, SPSB3, SPSB4, SPTAN1
